# bile-salt sulfotransferase activity

Organism: Rattus norvegicus
Source: Gene Ontology annotations
Aspect: molecular function
Evidence codes: IEA electronic annotation; ISO sequence orthology; ISS sequence or structural similarity

Catalysis of the reaction: 3'-phosphoadenosine 5'-phosphosulfate + taurolithocholate = adenosine 3',5'-bisphosphate + taurolithocholate sulfate.

Genes annotated directly (3):
- Sult2a6 (sulfotransferase family 2A, dehydroepiandrosterone (DHEA)-preferring, member 6): enables, IEA
- Sult2a1 (sulfotransferase family 2A member 1): enables, IEA; ISS; ISO
- Sult1c3 (sulfotransferase family 1C member 3): enables, ISO

Identifier: GO:0047704
Synonyms: bile-salt sulphotransferase activity
Parent terms: is a sulfotransferase activity
